# succinate dehydrogenase activity

Organism: Candida albicans SC5314
Source: Gene Ontology annotations
Aspect: molecular function
Evidence codes: NAS non-traceable author statement

Catalysis of the reaction: succinate + acceptor = fumarate + reduced acceptor.

Genes annotated directly (2):
- CAALFM_C201690WA (succinate dehydrogenase cytochrome b subunit SDH3): enables, NAS PMID:15218092
- SDH2 (succinate dehydrogenase iron-sulfur protein subunit): enables, NAS PMID:12782322; NAS PMID:15387822

Further genes annotated to more specific terms (4):
- OSM2 (fumarate reductase)
- SDH1 (succinate dehydrogenase flavoprotein subunit)
- OSM1 (Osm1p)
- SDH12 (Sdh12p)

Identifier: GO:0000104
Synonyms: fumarate dehydrogenase activity; fumarate reductase activity; succinate oxidoreductase activity; succinic acid dehydrogenase activity; succinodehydrogenase activity; succinyl dehydrogenase activity
Parent terms: is a oxidoreductase activity, acting on the CH-CH group of donors
Child terms with annotated genes: succinate dehydrogenase (quinone) activity (2); fumarate reductase (NADH) activity (2)
